Compound: DALANTERCEPT
Species: Homo sapiens
Database: DGIdb

Targets (4):
- ACVRL1 (activin A receptor like type 1): inhibitor; ClearityFoundationClinicalTrial, TdgClinicalTrial
- ALK (ALK receptor tyrosine kinase): JAX-CKB
- BMP10 (bone morphogenetic protein 10): inhibitor; ChEMBL, ClearityFoundationClinicalTrial
- GDF2 (growth differentiation factor 2): inhibitor; ChEMBL, ClearityFoundationClinicalTrial, TTD
